Set: SKN
Species: Homo sapiens
Database: Harmonizome dataset DepMap CRISPR Gene Dependency
Description: cell line derived from Other Sarcomas Tumour (Cell Model Passports, SIDM00377)
Link: https://depmap.org/portal/cell_line/ACH-001655
Set type: cell line
Association: gene-cell line associations by sensitivity of cell line to gene knockdown
Measurement: relative cell proliferation

Genes (643):
CLDN17, TAS2R43, SMPX, FAM9A, CCDC126, CAGE1, SP4, CASP10, C7orf57, KIF16B, SHCBP1L, SPMIP3, CAAP1, LUZP2, CYTH4, FAM47C, NDRG1, SAR1B, SLC16A13, INIP, ZNF44, IL1RAPL2, ZNF160, TNFRSF17, ZFP37,
CD82, MTMR7, STX2, TAFA1, OR52A1, TFCP2L1, PGBD4, HMGA2, BCO1, TCN1, OR5H2, CYP2U1, RWDD1, TIGD4, DRAM2, HFM1, ZNF804B, CD28, CRACD, CTNND2, ZC3H6, ZNF558, ME1, CD9, CBLN1,
MRC1, PCDHGA12, PRSS48, ST3GAL6, RAC2, ZNF776, DGKB, PCDH18, CCDC159, ZC2HC1A, TCN2, SLC44A2, NRN1, GNAT2, LRRC58, ADCY10, CIMIP1, USP25, RFPL1, DNAJC5B, MSTN, DAW1, LRRC20, DNAH5, EFCAB7,
ANO5, MKNK2, OPRPN, CCR10, SULT1C2, BTBD10, UNC13A, TRHDE, C6orf52, ADAM22, ZNF358, CEP128, DYNC2LI1, C2orf76, SHPK, TIAM1, SCP2D1, CRP, PHKB, ZNF491, FOXC2, IRF1, LIPI, MFSD6, PTPN12,
MYO1F, PLEKHH2, RBM24, CNOT6L, SOWAHA, ELMOD1, REG1A, GTSF1, LPO, SEC14L3, ZNF181, ZNF469, NTF3, PARPBP, MSGN1, STEAP2, AIM2, SLC28A3, GCFC2, ZSCAN5A, IL18, F8, WDR35, RAB6B, MFN1,
ATL1, ZBED11, ZNF844, ASB1, OR5M11, IGFL4, TP53INP1, CTTNBP2NL, SYT14, AK3, SOS2, FGG, IFT43, TMC8, MOB1B, EML6, RECQL, ABHD2, NEK10, RASL11B, KCNK15, KANSL1L, OLIG2, SEC22A, TMEM45A,
SAMD9L, ZNF770, PPP2R5A, GARIN3, XKRX, RHCG, GPD2, NXPE4, CST11, ZNF585A, KRT39, TAS2R10, ZCWPW1, POC1B, CHD6, PGF, RP1L1, FUT9, PHF10, PSAT1, CASD1, LGR6, LIPM, COXFA4L2, PCDHB10,
GP2, GPX1, LELP1, SLC46A3, IFT25, FIBP, CCDC146, LYRM2, OR51I1, SKOR1, FBXO47, ESRRB, VIM, PMCH, SGCE, MBOAT1, MROH2B, ACYP1, OR5M9, GPR137C, OSBPL3, ZGRF1, TCERG1L, ALB, TFPI2,
PTBP3, DNAI4, SLC38A11, OR5T2, OLIG1, SCOC, GMEB2, FMO5, ACO1, APOBEC3B, RFX4, ZNF41, ARHGEF11, HDIP1, GNRH1, PRDX1, FAM81B, UAP1L1, EEF1D, NEK6, OR6C65, TTLL5, TMEM260, TTC17, GUCY1A1,
NME5, SLC39A14, MPHOSPH9, RAB4A, CCDC169, RDX, C16orf46, PLEKHA4, SULT6B1, VNN1, ARID4A, SLFN13, VWA3A, CCDC178, SLC43A1, KLHL13, CABLES1, CPT1B, WNT2, MFNG, STAT4, ARL5B, TMEM106B, NPS, AADACL3,
ZNF135, ACP7, TENT5D, HTN1, LIX1L, A2M, KHDC1L, LPP, AFM, SLC15A1, RASEF, SFN, ADGRG4, GALNT14, TACC2, PIK3CB, IL36B, SPSB4, KLHDC4, ASNSD1, PODNL1, MCEE, SERTM1, RSPH4A, RALBP1,
HTR2C, SIGLEC7, LARP1, PREX1, PEBP4, EDN1, SMPDL3A, TRIM63, THBD, DSG3, SGPP2, TMC5, EFNA2, PGM2, CWF19L1, MYL2, TRIM36, ZNF331, ACAP1, DUS4L, ATF6B, CLEC10A, GCNA, AVP, CPB2,
ZNF235, PDHA2, SMIM21, SERPINB5, P4HA1, FZD6, AKTIP, UBE2V2, TRIM46, ADGRV1, ACTR3C, ABCB4, NKAPL, NUB1, OR6C4, C11orf91, EFCAB13, GTF2A1L, RASSF1, RAD21L1, HIF1A, MEIOC, CDH20, KRTAP20-1, HACD3,
TMEM184A, DECR1, SHISAL2B, PBOV1, FKBP11, FAM151A, GPX8, SELENOW, ATP5MK, CHRNB2, SLCO5A1, SEPTIN9, ASCL4, PRKAR2A, RAP1GAP2, H1-8, NLRP8, SAMD4A, NR1H4, MTHFD1L, NPHP4, ADGRA3, ZNF785, ZNF607, RAG2,
LYVE1, SNX5, TSHZ1, PXYLP1, PSME3IP1, TAS2R50, ZNF528, PTPN4, HPGDS, EFCC1, SLC10A5, UGDH, C11orf65, OGFOD1, ZNF347, SLX4, SCN9A, ZFP3, MOK, GABRB3, CD276, RGS5, IL4R, ODR4, ZNF740,
ATP5MC3, UBE4B, ZNF624, BANK1, LHX4, MARCHF2, ST6GAL2, ALOX12B, SLC5A11, TAOK3, HPSE2, FGL1, SPP1, PCED1B, FIMP1, ADA2, SLCO6A1, BNIP3, SPEF1, CENPQ, GREM2, NAV1, BTN3A3, NKX2-5, SLCO2A1,
ZBED8L, LPAR1, ERCC6L, PCDHGB3, OR5K3, LY6K, PPP1R42, CCDC148, ARHGEF10, OR6Q1, DHX35, GFOD2, MYH13, MAGEB16, ALDH3A2, DTX2, ZNF93, SLC6A11, LGALS12, CAPSL, SETD5, KIF1B, CALR3, B3GALT1, ZNF436,
PHKG2, ZFAND3, GMEB1, CMYA5, RASD2, DYNC2H1, ZNF560, SLC35A5, CXorf58, GNPDA2, C8orf33, OR10H2, CYLC2, CYP4F22, ZNF620, ASCL5, ROBO2, XRCC1, SNX12, SCN8A, ADGRF4, ZNF266, NCK1, MAOB, ERP44,
BCAS3, CCDC3, GH2, FBN3, ATP13A2, TAS2R16, LRP2, HOXB1, TAS2R9, R3HDML, MEIS1, SLC39A5, DEPDC1B, PTGR3, ABHD13, RNF25, EDIL3, CTXN2, SEMA3D, CKAP2, CHM, HLTF, CTNNA2, F11, TAP1,
ZNF507, NEMF, ZNF566, ASB8, UBL4B, NR2F6, HADH, APBA1, FPGT, ABTB2, CAMKMT, VMO1, LNPEP, STPG1, KRTAP23-1, APEX2, RAB3IP, CTSK, CDKL1, APOBEC3H, ZRANB2, ARHGAP30, PPP3CC, ZNF32, ADGRL2,
RHOF, ZIM2, RBM12B, ZNF354B, CD38, MGAT5, HRC, ITPR1, MAP1S, RFWD3, UBE2U, PRR15L, ASCC1, ANGEL1, KCNJ16, PPP1R12B, LST1, TPP2, SERPINB10, FSD1L, ARL13A, CDRT15, FTHL17, USP50, UBR3,
PLOD2, PRR15, VDAC3, NHSL1, MAP1B, SIVA1, CDC20B, MYOM3, XPO4, KRIT1, ZNF75A, HSD3B1, CASP9, TTYH2, HAVCR2, STAT5A, KLK12, PHOX2A, CROCC, MYL9, GPATCH1, PPCS, TEX12, FRYL, OTOR,
MAL, PPP4R3A, FADS1, ZNF782, OR8B8, PDZD4, RIMS1, TRANK1, ENTREP1, PTK6, LGALS13, TMEM200A, ACAD10, PDCL2, AAR2, RNF103, ZNF257, FGF7, TAGLN, HELB, MMP21, IFNG, PBLD, PEX1, CFAP157,
GSAP, P2RY10, DEPDC1, IL22, ZNF45, SLC22A6, ASCC3, PPP1R16B, ZNF320, RNF128, MAP4K3, C10orf120, OR2T6, FUNDC2, UCHL5, PSME4, DCAF4L2, FRMD7, OR2M4, SOSTDC1, LRRC1, TOX, CES3, FEV, CHID1,
ZNF556, PGAP3, CRIPT, RABEP1, PLGRKT, FAM114A1, ICA1, ATM, P3H2, USP51, PHF20, SNAP25, SELENON, AP1M2, CITED4, ABCA3, B4GALT4, NFRKB, LAIR1, RAPGEF2, KRTAP5-11, TRMT1, OR5M8, TNFRSF1B, OR2T12,
TLX3, TDRKH, CBLL2, BCL10, LARP1B, HIBADH, MIA2, DPEP3, PLAU, SDR9C7, MDGA2, TBC1D8, ZNF157, ZFP69, PHKA1, ZNF727, OR4N2, DNAH3
